# DNMT3B

Organism: Homo sapiens
Source: Harmonizome dataset Pathway Commons Protein-Protein Interactions
Set type: interacting protein
Association: protein-protein associations from low-throughput or high-throughput protein-protein interaction data
Measurement: association by data aggregation

DNA (cytosine-5-)-methyltransferase 3 beta. CpG methylation is an epigenetic modification that is important for embryonic development, imprinting, and X-chromosome inactivation. Studies in mice have demonstrated that DNA methylation is required for mammalian development. This gene encodes a DNA methyltransferase which is thought to function in de novo methylation, rather than maintenance methylation. The protein localizes primarily to the nucleus and its expression is developmentally regulated. Mutations in this gene cause the immunodeficiency-centromeric instability-facial anomalies (ICF) syndrome. Eight alternatively spliced transcript variants have been described. The full length sequences of variants 4 and 5 have not been determined. [provided by RefSeq, May 2011] (NCBI Entrez Gene Database, 1789)

Genes (99):
- BAZ2A (bromodomain adjacent to zinc finger domain 2A)
- CBX1 (chromobox 1)
- CBX3 (chromobox 3)
- CBX5 (chromobox 5)
- CDC73 (cell division cycle 73)
- CHD4 (chromodomain helicase DNA binding protein 4)
- CMTM6 (CKLF like MARVEL transmembrane domain containing 6)
- CREB1 (cAMP responsive element binding protein 1)
- CTR9 (CTR9 component of Paf1/RNA polymerase II complex)
- CUL1 (cullin 1)
- CUL2 (cullin 2)
- CUL3 (cullin 3)
- CUL4A (cullin 4A)
- CUL5 (cullin 5)
- DNMT1 (DNA methyltransferase 1)
- DNMT3A (DNA methyltransferase 3 alpha)
- DNMT3L (DNA methyltransferase 3 like)
- DUSP23 (dual specificity phosphatase 23)
- EED (embryonic ectoderm development)
- EHMT2 (euchromatic histone lysine methyltransferase 2)
- EPHB1 (EPH receptor B1)
- EZH2 (enhancer of zeste 2 polycomb repressive complex 2 subunit)
- H1-1 (H1.1 linker histone, cluster member)
- H2AB1 (H2A.B variant histone 1)
- H2AC14 (H2A clustered histone 14)
- H2AC19 (H2A clustered histone 19)
- H2AC20 (H2A clustered histone 20)
- H2AC4 (H2A clustered histone 4)
- H2AC6 (H2A clustered histone 6)
- H2AC7 (H2A clustered histone 7)
- H2AX (H2A.X variant histone)
- H2AZ1 (H2A.Z variant histone 1)
- H2BC1 (H2B clustered histone 1)
- H2BC11 (H2B clustered histone 11)
- H2BC12 (H2B clustered histone 12)
- H2BC12L (H2B clustered histone 12 like)
- H2BC13 (H2B clustered histone 13)
- H2BC14 (H2B clustered histone 14)
- H2BC15 (H2B clustered histone 15)
- H2BC17 (H2B clustered histone 17)
- H2BC21 (H2B clustered histone 21)
- H2BC26 (H2B clustered histone 26)
- H2BC3 (H2B clustered histone 3)
- H2BC5 (H2B clustered histone 5)
- H2BC7 (H2B clustered histone 7)
- H2BC9 (H2B clustered histone 9)
- H3-3A (H3.3 histone A)
- H3C15 (H3 clustered histone 15)
- H3C2 (H3 clustered histone 2)
- H4C6 (H4 clustered histone 6)
- HDAC1 (histone deacetylase 1)
- HDAC2 (histone deacetylase 2)
- HELLS (helicase, lymphoid specific)
- KIF4A (kinesin family member 4A)
- LEO1 (LEO1 component of Paf1/RNA polymerase II complex)
- MAP1LC3B (microtubule associated protein 1 light chain 3 beta)
- MBD4 (methyl-CpG binding domain 4, DNA glycosylase)
- MECP2 (methyl-CpG binding protein 2)
- MTA1 (metastasis associated 1)
- MTA2 (metastasis associated 1 family member 2)
- NCAPG (non-SMC condensin I complex subunit G)
- NEDD8 (NEDD8 ubiquitin like modifier)
- NRIP1 (nuclear receptor interacting protein 1)
- PAF1 (PAF1 component of Paf1/RNA polymerase II complex)
- PAM16 (presequence translocase associated motor 16)
- PCYT2 (phosphate cytidylyltransferase 2, ethanolamine)
- PIAS1 (protein inhibitor of activated STAT 1)
- PLEKHJ1 (pleckstrin homology domain containing J1)
- POLR2A (RNA polymerase II subunit A)
- POLR2C (RNA polymerase II subunit C)
- POLR2H (RNA polymerase II, I and III subunit H)
- RBBP4 (RB binding protein 4, chromatin remodeling factor)
- RBBP7 (RB binding protein 7, chromatin remodeling factor)
- RPS10 (ribosomal protein S10)
- RTF1 (RTF1 homolog, Paf1/RNA polymerase II complex component)
- SETDB1 (SET domain bifurcated histone lysine methyltransferase 1)
- SIN3A (SIN3 transcription regulator family member A)
- SIRT1 (sirtuin 1)
- SMARCA5 (SNF2 related chromatin remodeling ATPase 5)
- SMC2 (structural maintenance of chromosomes 2)
- SMC4 (structural maintenance of chromosomes 4)
- SPI1 (Spi-1 proto-oncogene)
- SUMO1 (small ubiquitin like modifier 1)
- SUV39H1 (SUV39H1 histone lysine methyltransferase)
- SUZ12 (SUZ12 polycomb repressive complex 2 subunit)
- TDG (thymine DNA glycosylase)
- TRIM28 (tripartite motif containing 28)
- TSC22D1 (TSC22 domain family member 1)
- TWIST1 (twist family bHLH transcription factor 1)
- UBA52 (ubiquitin A-52 residue ribosomal protein fusion product 1)
- UBC (ubiquitin C)
- UBE2I (ubiquitin conjugating enzyme E2 I)
- UBE2W (ubiquitin conjugating enzyme E2 W)
- UHRF1 (ubiquitin like with PHD and ring finger domains 1)
- UHRF2 (ubiquitin like with PHD and ring finger domains 2)
- WARS1 (tryptophanyl-tRNA synthetase 1)
- ZBTB18 (zinc finger and BTB domain containing 18)
- ZFP57 (ZFP57 zinc finger protein)
- ZHX1 (zinc fingers and homeoboxes 1)

Link: http://www.ncbi.nlm.nih.gov/gene/1789
